# Myeloid cell, Iliac crest, Acute Myeloid Leukemia

Organism: Homo sapiens
Source: CellMarker 2.0
Tissue: Iliac crest
Condition: Acute Myeloid Leukemia

Marker genes (2):
- CD163 (CD163 molecule): experiment (PMID 30827681)
- MRC1 (mannose receptor C-type 1): reported as CD206; experiment (PMID 30827681)

Cell Ontology: CL:0000763
Papers: Single-Cell RNA-Seq Reveals AML Hierarchies Relevant to Disease Progression and Immunity. Cell 2019 (PMID 30827681)
